Organism: Homo sapiens
Source: Orphanet rare diseases and associated genes

Associated genes (1):
- DHS6S1: disease-causing germline mutation(s), PMID:30710461

Disease: Progressive bifocal chorioretinal atrophy
A rare genetic isolated chorioretinal dystrophy characterized by distinctive slowly progressing chorioretinal atrophic lesions inducing significant visual impairment. There are three clinical stages. Atrophic macular lesion and nasal subretinal deposits are evident soon after birth (stage 1), the macular lesions progress beyond the retinal vascular arcades, and the foci of nasal atrophy coalesce into a confluent white lesion (stage 2), and marked expansion of both the macular and the nasal atrophic lesions toward the optic disc is observed (stage 3). Patients may also present with photophobia, nystagmus and myopia.
Identifier: ORPHA:75373
Parent terms: is a Rare genetic isolated progressive predominantly chorioretinal disorder; is a Rare isolated progressive predominantly chorioretinal disorder
